Organism: Homo sapiens
Source: Harmonizome dataset HPO Gene-Disease Associations
Set type: phenotype
Association: gene-phenotype associations by mapping disease genes to disease phenotypes
Measurement: association by data aggregation

Genes (144):
- NOTCH3 (notch receptor 3)
- SCNN1G (sodium channel epithelial 1 subunit gamma)
- F10 (coagulation factor X)
- MT-TL1 (mitochondrially encoded tRNA leucine 1 (UUA/G))
- PTPN22 (protein tyrosine phosphatase non-receptor type 22)
- CPT2 (carnitine palmitoyltransferase 2)
- COL4A1 (collagen type IV alpha 1 chain)
- WRN (WRN RecQ like helicase)
- CST3 (cystatin C)
- FGB (fibrinogen beta chain)
- CTLA4 (cytotoxic T-lymphocyte associated protein 4)
- SNAP29 (synaptosome associated protein 29)
- GTF2I (general transcription factor IIi)
- SDHB (succinate dehydrogenase complex iron sulfur subunit B)
- ELN (elastin)
- SCNN1B (sodium channel epithelial 1 subunit beta)
- ACAD9 (acyl-CoA dehydrogenase family member 9)
- WIPF1 (WAS/WASL interacting protein family member 1)
- COL3A1 (collagen type III alpha 1 chain)
- SMAD4 (SMAD family member 4)
- ASS1 (argininosuccinate synthase 1)
- SCN5A (sodium voltage-gated channel alpha subunit 5)
- JAG1 (jagged canonical Notch ligand 1)
- PROS1 (protein S)
- SH2B3 (SH2B adaptor protein 3)
- ACVRL1 (activin A receptor like type 1)
- ENG (endoglin)
- THPO (thrombopoietin)
- PCCB (propionyl-CoA carboxylase subunit beta)
- MMUT (methylmalonyl-CoA mutase)
- HLA-DPB1 (major histocompatibility complex, class II, DP beta 1)
- PCCA (propionyl-CoA carboxylase subunit alpha)
- MT-TH (mitochondrially encoded tRNA histidine)
- KRIT1 (KRIT1 ankyrin repeat containing)
- ACTG1 (actin gamma 1)
- MYH11 (myosin heavy chain 11)
- MT-TQ (mitochondrially encoded tRNA glutamine)
- SLC19A2 (solute carrier family 19 member 2)
- RFC2 (replication factor C subunit 2)
- TBL2 (transducin beta like 2)
- IL10 (interleukin 10)
- ALPL (alkaline phosphatase, biomineralization associated)
- OTC (ornithine transcarbamylase)
- GATA2 (GATA binding protein 2)
- PLOD3 (procollagen-lysine,2-oxoglutarate 5-dioxygenase 3)
- ABCC6 (ATP binding cassette subfamily C member 6)
- TET2 (tet methylcytosine dioxygenase 2)
- CBS (cystathionine beta-synthase)
- IKBKG (inhibitor of nuclear factor kappa B kinase regulatory subunit gamma)
- PDCD10 (programmed cell death 10)
- ANTXR1 (ANTXR cell adhesion molecule 1)
- F7 (coagulation factor VII)
- ATP7A (ATPase copper transporting alpha)
- EPOR (erythropoietin receptor)
- PRTN3 (proteinase 3)
- BAZ1B (bromodomain adjacent to zinc finger domain 1B)
- PMM2 (phosphomannomutase 2)
- DOCK8 (dedicator of cytokinesis 8)
- MT-CO2 (mitochondrially encoded cytochrome c oxidase II)
- CALR (calreticulin)
- MPL (MPL proto-oncogene, thrombopoietin receptor)
- ACTA2 (actin alpha 2, smooth muscle)
- CCDC8 (coiled-coil domain containing 8 subunit of 3M complex)
- F13A1 (coagulation factor XIII A chain)
- RNF213 (ring finger protein 213)
- LIMK1 (LIM domain kinase 1)
- PROC (protein C, inactivator of coagulation factors Va and VIIIa)
- AIRE (autoimmune regulator)
- TP53 (tumor protein p53)
- SMARCAL1 (SNF2 related chromatin remodeling annealing helicase 1)
- PRKAR1A (protein kinase cAMP-dependent type I regulatory subunit alpha)
- IL12B (interleukin 12B)
- IL12RB2 (interleukin 12 receptor subunit beta 2)
- MT-TS1 (mitochondrially encoded tRNA serine 1 (UCN))
- MT-CO1 (mitochondrially encoded cytochrome c oxidase I)
- STIM1 (stromal interaction molecule 1)
- RET (ret proto-oncogene)
- OBSL1 (obscurin like cytoskeletal adaptor 1)
- MCCC1 (methylcrotonyl-CoA carboxylase subunit 1)
- MT-TW (mitochondrially encoded tRNA tryptophan)
- FGG (fibrinogen gamma chain)
- FGA (fibrinogen alpha chain)
- MYH7 (myosin heavy chain 7)
- TTR (transthyretin)
- HLA-B (major histocompatibility complex, class I, B)
- MT-TF (mitochondrially encoded tRNA phenylalanine)
- GTF2IRD1 (GTF2I repeat domain containing 1)
- JAK2 (Janus kinase 2)
- PCNT (pericentrin)
- ADA2 (adenosine deaminase 2)
- VHL (von Hippel-Lindau tumor suppressor)
- HOXA1 (homeobox A1)
- CPS1 (carbamoyl-phosphate synthase 1)
- MEFV (MEFV innate immunity regulator, pyrin)
- TGFBR2 (transforming growth factor beta receptor 2)
- IL23R (interleukin 23 receptor)
- MT-CO3 (mitochondrially encoded cytochrome c oxidase III)
- MYD88 (MYD88 innate immune signal transduction adaptor)
- ACTB (actin beta)
- APP (amyloid beta precursor protein)
- FN1 (fibronectin 1)
- GNAQ (G protein subunit alpha q)
- GAA (alpha glucosidase)
- CCM2 (CCM2 scaffold protein)
- MLX (MAX dimerization protein MLX)
- MT-TS2 (mitochondrially encoded tRNA serine 2 (AGU/C))
- PTEN (phosphatase and tensin homolog)
- MT-ND4 (mitochondrially encoded NADH dehydrogenase 4)
- GBA1 (glucosylceramidase beta 1)
- C4A (complement C4A (Chido/Rodgers blood group))
- SDHD (succinate dehydrogenase complex subunit D)
- GDF2 (growth differentiation factor 2)
- HTRA1 (HtrA serine peptidase 1)
- MT-ND5 (mitochondrially encoded NADH dehydrogenase 5)
- GCDH (glutaryl-CoA dehydrogenase)
- IVD (isovaleryl-CoA dehydrogenase)
- CLIP2 (CAP-Gly domain containing linker protein 2)
- PRKAG2 (protein kinase AMP-activated non-catalytic subunit gamma 2)
- NOD2 (nucleotide binding oligomerization domain containing 2)
- GUCY1A1 (guanylate cyclase 1 soluble subunit alpha 1)
- WAS (WASP actin nucleation promoting factor)
- CUL7 (cullin 7)
- SLC2A10 (solute carrier family 2 member 10)
- TGFBR1 (transforming growth factor beta receptor 1)
- MCCC2 (methylcrotonyl-CoA carboxylase subunit 2)
- ITGA2B (integrin subunit alpha 2b)
- MT-ND6 (mitochondrially encoded NADH dehydrogenase 6)
- COL4A2 (collagen type IV alpha 2 chain)
- PIK3CA (phosphatidylinositol-4,5-bisphosphate 3-kinase catalytic subunit alpha)
- GLA (galactosidase alpha)
- TREX1 (three prime repair exonuclease 1)
- TNXB (tenascin XB)
- STAT4 (signal transducer and activator of transcription 4)
- TLR4 (toll like receptor 4)
- MT-ND1 (mitochondrially encoded NADH dehydrogenase 1)
- SLC20A2 (solute carrier family 20 member 2)
- WFS1 (wolframin ER transmembrane glycoprotein)
- MTHFR (methylenetetrahydrofolate reductase)
- KIF1B (kinesin family member 1B)
- PNP (purine nucleoside phosphorylase)
- DYRK1B (dual specificity tyrosine phosphorylation regulated kinase 1B)
- FLNA (filamin A)
- ITGB3 (integrin subunit beta 3)
- PKD1 (polycystin 1, transient receptor potential channel interacting)

Gene list: abnormality of the cerebral vasculature
Link: http://compbio.charite.de/hpoweb/showterm?id=HP:0100659
